PMC10338540-41416 2023 2282 MOESM3 ESM.xlsx-Cluster 4 Hypo down-AANAT
Homo sapiens, Enrichr library Rummagene signatures

Study: PMC10338540
Set type: gene sets mined from supplementary tables of open-access papers
Resource: https://rummagene.com/

Labelled down (60):
- ACAD8 (acyl-CoA dehydrogenase family member 8)
- ACADS (acyl-CoA dehydrogenase short chain)
- ACAT1 (acetyl-CoA acetyltransferase 1)
- ADCY1 (adenylate cyclase 1)
- AK7 (adenylate kinase 7)
- ALDH2 (aldehyde dehydrogenase 2 family member)
- ALDH4A1 (aldehyde dehydrogenase 4 family member A1)
- ALDH6A1 (aldehyde dehydrogenase 6 family member A1)
- ALDH9A1 (aldehyde dehydrogenase 9 family member A1)
- ALG14 (ALG14 UDP-N-acetylglucosaminyltransferase subunit)
- ATP5PF (ATP synthase peripheral stalk subunit F6)
- BCAT2 (branched chain amino acid transaminase 2)
- BDH1 (3-hydroxybutyrate dehydrogenase 1)
- CKB (creatine kinase B)
- COX8A (cytochrome c oxidase subunit 8A)
- CSGALNACT1 (chondroitin sulfate N-acetylgalactosaminyltransferase 1)
- CTH (cystathionine gamma-lyase)
- CYP26B1 (cytochrome P450 family 26 subfamily B member 1)
- CYP46A1 (cytochrome P450 family 46 subfamily A member 1)
- DGAT2 (diacylglycerol O-acyltransferase 2)
- DGKI (diacylglycerol kinase iota)
- ENPP1 (ectonucleotide pyrophosphatase/phosphodiesterase 1)
- EPHX1 (epoxide hydrolase 1)
- FHIT (fragile histidine triad diadenosine triphosphatase)
- GALNT10 (polypeptide N-acetylgalactosaminyltransferase 10)
- GOT1 (glutamic-oxaloacetic transaminase 1)
- HK1 (hexokinase 1)
- HSD11B2 (hydroxysteroid 11-beta dehydrogenase 2)
- HSD17B4 (hydroxysteroid 17-beta dehydrogenase 4)
- IVD (isovaleryl-CoA dehydrogenase)
- JMJD7-PLA2G4B (JMJD7-PLA2G4B readthrough)
- LCLAT1 (lysocardiolipin acyltransferase 1)
- LDHB (lactate dehydrogenase B)
- LIPG (lipase G, endothelial type)
- MCCC2 (methylcrotonyl-CoA carboxylase subunit 2)
- NDUFA2 (NADH:ubiquinone oxidoreductase subunit A2)
- NDUFC2 (NADH:ubiquinone oxidoreductase subunit C2)
- NDUFC2-KCTD14 (NDUFC2-KCTD14 readthrough)
- NT5M (5',3'-nucleotidase, mitochondrial)
- PDE4A (phosphodiesterase 4A)
- PDE4D (phosphodiesterase 4D)
- PDE8B (phosphodiesterase 8B)
- PFKM (phosphofructokinase, muscle)
- PLA2G4B (phospholipase A2 group IVB)
- PLCE1 (phospholipase C epsilon 1)
- POLR3B (RNA polymerase III subunit B)
- PSPH (phosphoserine phosphatase)
- SAT2 (spermidine/spermine N1-acetyltransferase family member 2)
- SEPHS2 (selenophosphate synthetase 2)
- SETMAR (SET and mariner transposase domain methyltransferase)
- SLC16A10 (solute carrier family 16 member 10)
- SLC16A6 (solute carrier family 16 member 6)
- SLC1A1 (solute carrier family 1 member 1)
- SLC2A4 (solute carrier family 2 member 4)
- SLC33A1 (solute carrier family 33 member 1)
- SPR (sepiapterin reductase)
- ST3GAL6 (ST3 beta-galactoside alpha-2,3-sialyltransferase 6)
- SUCLG1 (succinate-CoA ligase GDP/ADP-forming subunit alpha)
- TKT (transketolase)
- TPMT (thiopurine S-methyltransferase)
